PMC8390644-41467 2021 25107 MOESM3 ESM.xlsx-Primed OCT4 interactome-Primary Name POU5F1
Homo sapiens, Enrichr library Rummagene transcription factors

Study: PMC8390644
Set type: gene sets mined from supplementary tables of open-access papers
Resource: https://rummagene.com/

Genes (30):
WDR82, SMARCA5, CUL1, POU5F1B, SMC1A, CYFIP1, SMC2, HELLS, SMCHD1, SMC3, ILK, NUMA1, SALL1, TOP2A, KDM1A, MTA1, TOP2B, MSH6, PFKP, PDK1, KTN1, CPSF1, RBM25, SMARCA4, SMARCC1,
SMARCA1, CDK1, MDN1, POU5F1, MSH2
